Set: Sporangium
Species: Homo sapiens
Database: Enrichr library Jensen TISSUES
Set type: genes or proteins expressed in a tissue or cell type
Resource: http://tissues.jensenlab.org/

Genes (9):
- MRS2 (magnesium transporter MRS2)
- RIC1 (RIC1 partner of RAB6A GEF complex)
- SUCLG2 (succinate-CoA ligase GDP-forming subunit beta)
- COASY (Coenzyme A synthase)
- ABI3 (ABI family member 3)
- CDC14A (cell division cycle 14A)
- MT-CO2 (mitochondrially encoded cytochrome c oxidase II)
- MT-ATP6 (mitochondrially encoded ATP synthase 6)
- PIGG (phosphatidylinositol glycan anchor biosynthesis class G (EMM blood group))
